# Adenosine monophosphoramidases (AMPA)

Organism: Drosophila melanogaster
Source: FlyBase gene groups

Members (3):
- HINT1 (histidine triad nucleotide binding protein 1)
- CG15362 (uncharacterized protein)
- CG34015 (uncharacterized protein)

Identifier: FBgg0002097
Parent terms: subgroup of Carbon-nitrogen hydrolases of linear amides (CNHLA)
